Gene list: aindependent
Species: Homo sapiens
Database: Harmonizome dataset GeneRIF Biological Term Annotations
Set type: biological term
Association: gene-biological term associations from literature-supported statements describing functions of genes
Measurement: association by literature curation

Genes (8):
- ADRB2 (adrenoceptor beta 2)
- ARRB1 (arrestin beta 1)
- AURKA (aurora kinase A)
- FAS (Fas cell surface death receptor)
- GYPA (glycophorin A (MNS blood group))
- MAPK14 (mitogen-activated protein kinase 14)
- SLC4A1 (solute carrier family 4 member 1 (Diego blood group))
- TPX2 (TPX2 microtubule nucleation factor)
